Transcription factor: CDC14 (phosphoprotein phosphatase CDC14)
Species: Saccharomyces cerevisiae
Database: TFLink, small- and large-scale evidence

Targets (173):
ABF2 ADY2 AI4 AQR1 ARC35 ARE2 ARG4 ARL3 ARO9 ASK1 ASP3-4 ATO3 AYR1 BIK1 BNA2 BNI1 BSC1 CAT2 CDC14 CDC19 CDC21 CIN8 CLB1 CLN1 COX12
CRP1 CTA1 CUP1-1 CUP9 CWP1 CWP2 CYC8 CYK3 DMA2 EAF5 ECL1 ECM2 ENB1 ERJ5 ETR1 FIT2 FRE4 FRT1 GAS3 GCV1 GCV2 GCV3 GGC1 GIC2 GOT1
GPX2 GRE2 GTR1 GYL1 HHT1 HIF1 HO HOC1 HOT1 HXT15 HXT16 HXT7 ICL1 ICT1 IES4 IES5 IKS1 LOC1 LSM3 LSP1 MAK16 MCM22 MCR1 MDH2 MEC1
MIC27 MLS1 MOD5 MRE11 MRP1 MRP51 MRPL10 MRPL8 MSC6 MSS1 MSS51 NDE1 NDE2 NET1 NIT3 NNF1 NRG1 NUF2 OAF1 OAF3 OPI10 OPY1 ORC3 OSH2 PAM16
PCL1 PCL2 PDS1 PEX13 PHO11 PHO12 PHO5 PHO85 PIP2 PML39 POT1 POX1 PRE5 PRE6 PRM10 PRY2 PTK1 PTR2 QCR6 RAS2 RFA2 RGR1 RHO5 RIF2 RIM15
RPI1 RPL43A RPN10 RRP14 RSA4 RSM7 RTC3 RTT109 SCP1 SCS7 SER3 SET2 SET4 SIC1 SIP18 SKI2 SMB1 SND1 SPO23 SSU1 SUB1 SVS1 SWH1 SWI1 TGL3
THI11 THO2 TIP41 TOP2 TOS4 TOS6 TRM10 TSC10 TY1A-LR4 TY1A-OR UBA2 UBC6 VHR1 VHR2 VPS21 WHI2 YAT1 YHK8 YOX1 YPT10 ZAP1 ZDS2 ZIM17
